# Cul3-RING ubiquitin ligase complex (GO:0031463)

Organism: Danio rerio
Source: FishEnrichr library GO Cellular Component 2018
Set type: genes annotated to a Gene Ontology cellular component

Genes (18):
klhl12 kctd17 klhl40a spopla klhl3 arih1 kbtbd8 enc1 enc3 kctd2 klhl40b pef1 rnf7 spoplb rbx1 kctd5a klhl21 spop
